phospholipase C-activating G protein-coupled receptor signaling pathway (GO:0007200)
Homo sapiens, miEAA, GO Annotations indirect mature

microRNAs (505):
hsa-miR-580-3p, hsa-miR-1273h-5p, hsa-miR-4307, hsa-miR-7162-3p, hsa-miR-483-3p, hsa-miR-3187-3p, hsa-miR-3613-3p, hsa-miR-19b-3p, hsa-miR-4653-3p, hsa-miR-5689, hsa-miR-4659b-3p, hsa-miR-6760-3p, hsa-miR-4749-5p, hsa-miR-1269b, hsa-miR-4487, hsa-miR-2682-3p, hsa-miR-515-3p, hsa-miR-1285-3p, hsa-miR-22-3p, hsa-miR-4502, hsa-miR-301a-3p, hsa-miR-3156-3p, hsa-miR-500b-3p, hsa-miR-1193, hsa-miR-372-3p,
hsa-miR-508-5p, hsa-miR-4649-3p, hsa-miR-619-5p, hsa-miR-381-3p, hsa-miR-6817-3p, hsa-miR-145-3p, hsa-miR-26b-5p, hsa-miR-4493, hsa-miR-942-5p, hsa-miR-324-5p, hsa-miR-6883-5p, hsa-miR-5008-3p, hsa-miR-337-3p, hsa-miR-302e, hsa-miR-1236-3p, hsa-miR-6809-3p, hsa-miR-512-5p, hsa-miR-877-3p, hsa-miR-4277, hsa-miR-30b-3p, hsa-miR-7-5p, hsa-miR-130b-5p, hsa-miR-20b-5p, hsa-miR-4458, hsa-miR-197-3p,
hsa-miR-6851-5p, hsa-miR-4438, hsa-miR-548am-3p, hsa-miR-18a-5p, hsa-miR-128-3p, hsa-miR-4731-5p, hsa-miR-7113-3p, hsa-miR-129-5p, hsa-miR-548z, hsa-miR-301b-3p, hsa-miR-377-5p, hsa-miR-23b-3p, hsa-miR-5582-3p, hsa-miR-3120-5p, hsa-miR-3659, hsa-miR-6802-3p, hsa-miR-4778-3p, hsa-miR-3192-5p, hsa-miR-3668, hsa-miR-520e-3p, hsa-let-7a-5p, hsa-miR-125b-5p, hsa-miR-544b, hsa-miR-507, hsa-miR-6515-3p,
hsa-miR-6761-5p, hsa-miR-6727-3p, hsa-miR-718, hsa-miR-4691-5p, hsa-miR-4422, hsa-miR-6830-3p, hsa-miR-4789-3p, hsa-miR-1913, hsa-miR-627-3p, hsa-miR-23a-3p, hsa-miR-5009-5p, hsa-miR-1910-5p, hsa-miR-1306-3p, hsa-miR-150-5p, hsa-miR-519d-5p, hsa-miR-8077, hsa-miR-8058, hsa-miR-520a-3p, hsa-miR-6506-5p, hsa-miR-6807-5p, hsa-miR-1227-3p, hsa-miR-1288-3p, hsa-miR-6729-5p, hsa-miR-4524b-3p, hsa-miR-6785-5p,
hsa-miR-520d-3p, hsa-miR-665, hsa-miR-202-3p, hsa-miR-6720-5p, hsa-miR-4786-5p, hsa-miR-3689a-3p, hsa-miR-7156-5p, hsa-miR-7855-5p, hsa-miR-215-5p, hsa-miR-519e-5p, hsa-miR-130a-3p, hsa-miR-124-3p, hsa-miR-6852-3p, hsa-miR-4293, hsa-miR-4269, hsa-miR-202-5p, hsa-miR-4731-3p, hsa-miR-27b-5p, hsa-miR-4701-5p, hsa-miR-20a-5p, hsa-miR-371b-5p, hsa-miR-1205, hsa-miR-383-3p, hsa-miR-23c, hsa-miR-3912-3p,
hsa-miR-4797-3p, hsa-miR-564, hsa-miR-3119, hsa-miR-3127-3p, hsa-miR-8073, hsa-miR-184, hsa-miR-500a-3p, hsa-miR-4273, hsa-miR-550b-2-5p, hsa-miR-610, hsa-let-7d-5p, hsa-miR-3927-5p, hsa-miR-4768-3p, hsa-miR-3124-3p, hsa-miR-6845-3p, hsa-miR-516a-5p, hsa-miR-4329, hsa-miR-6884-5p, hsa-miR-6840-3p, hsa-miR-3188, hsa-miR-4308, hsa-miR-4796-3p, hsa-miR-1260b, hsa-miR-4747-5p, hsa-miR-103a-2-5p,
hsa-miR-572, hsa-miR-302a-3p, hsa-miR-4465, hsa-miR-759, hsa-miR-6499-3p, hsa-miR-335-3p, hsa-miR-6878-3p, hsa-miR-4515, hsa-miR-19b-2-5p, hsa-miR-616-5p, hsa-miR-6815-3p, hsa-miR-18a-3p, hsa-miR-302a-5p, hsa-miR-5582-5p, hsa-miR-326, hsa-miR-222-3p, hsa-miR-6769b-3p, hsa-miR-324-3p, hsa-miR-4279, hsa-miR-103a-3p, hsa-miR-7977, hsa-miR-4264, hsa-miR-5003-3p, hsa-miR-455-3p, hsa-miR-519b-3p,
hsa-miR-6873-3p, hsa-miR-1912-3p, hsa-miR-6749-3p, hsa-miR-3202, hsa-miR-149-3p, hsa-miR-3609, hsa-miR-148b-3p, hsa-miR-490-3p, hsa-miR-557, hsa-let-7e-5p, hsa-miR-4478, hsa-miR-548h-3p, hsa-miR-4740-5p, hsa-miR-519d-3p, hsa-miR-6798-3p, hsa-miR-6832-5p, hsa-miR-106a-5p, hsa-miR-6715b-5p, hsa-miR-515-5p, hsa-miR-10b-5p, hsa-miR-4779, hsa-miR-548s, hsa-miR-134-5p, hsa-miR-1295b-3p, hsa-miR-410-3p,
hsa-miR-17-5p, hsa-miR-4457, hsa-miR-3975, hsa-miR-93-5p, hsa-miR-6778-3p, hsa-miR-4303, hsa-miR-4723-3p, hsa-miR-18b-5p, hsa-miR-6733-5p, hsa-miR-4781-3p, hsa-miR-7851-3p, hsa-miR-6833-3p, hsa-miR-4671-3p, hsa-miR-4755-3p, hsa-miR-548an, hsa-miR-7106-5p, hsa-miR-4252, hsa-miR-4292, hsa-miR-7703, hsa-miR-7157-3p, hsa-miR-181a-5p, hsa-miR-6744-3p, hsa-miR-2277-3p, hsa-miR-26b-3p, hsa-miR-145-5p,
hsa-miR-629-3p, hsa-miR-4772-3p, hsa-miR-302d-3p, hsa-miR-4709-3p, hsa-miR-4427, hsa-miR-4801, hsa-miR-4726-3p, hsa-miR-661, hsa-miR-206, hsa-miR-876-5p, hsa-miR-6079, hsa-miR-152-3p, hsa-miR-192-5p, hsa-miR-4533, hsa-miR-4486, hsa-miR-1248, hsa-miR-155-5p, hsa-miR-6500-3p, hsa-miR-98-5p, hsa-miR-6737-3p, hsa-miR-372-5p, hsa-miR-1-3p, hsa-miR-6797-5p, hsa-miR-130b-3p, hsa-miR-342-3p,
hsa-miR-5692a, hsa-miR-4793-3p, hsa-miR-764, hsa-miR-34a-5p, hsa-miR-221-5p, hsa-miR-384, hsa-miR-548ah-5p, hsa-miR-548e-5p, hsa-miR-4753-3p, hsa-miR-7847-3p, hsa-miR-3183, hsa-miR-450b-5p, hsa-miR-603, hsa-miR-548ac, hsa-miR-1224-3p, hsa-miR-296-3p, hsa-miR-1976, hsa-miR-193b-3p, hsa-miR-6893-5p, hsa-miR-19a-5p, hsa-miR-3614-5p, hsa-miR-6808-5p, hsa-miR-95-5p, hsa-miR-4716-5p, hsa-miR-99a-5p,
hsa-miR-19b-1-5p, hsa-miR-6777-3p, hsa-miR-330-5p, hsa-miR-127-3p, hsa-miR-7151-3p, hsa-miR-519a-3p, hsa-miR-142-3p, hsa-miR-1260a, hsa-miR-378a-5p, hsa-miR-2467-5p, hsa-miR-4758-5p, hsa-miR-4687-3p, hsa-miR-371a-5p, hsa-miR-106b-5p, hsa-miR-3685, hsa-miR-6849-3p, hsa-miR-3934-5p, hsa-miR-5088-3p, hsa-miR-6875-3p, hsa-miR-3173-3p, hsa-miR-7111-3p, hsa-miR-520b-3p, hsa-miR-4324, hsa-miR-519c-3p, hsa-miR-6843-3p,
hsa-miR-5589-3p, hsa-miR-6790-3p, hsa-miR-548ae-3p, hsa-miR-7852-3p, hsa-miR-29b-3p, hsa-miR-6775-5p, hsa-miR-3689d, hsa-miR-511-5p, hsa-miR-657, hsa-miR-4537, hsa-let-7c-5p, hsa-miR-939-3p, hsa-miR-4520-2-3p, hsa-miR-6739-5p, hsa-miR-1200, hsa-miR-6890-3p, hsa-miR-9-5p, hsa-miR-329-5p, hsa-miR-675-5p, hsa-miR-519e-3p, hsa-miR-4680-5p, hsa-miR-641, hsa-miR-514a-5p, hsa-miR-4768-5p, hsa-miR-338-3p,
hsa-miR-6768-5p, hsa-miR-6768-3p, hsa-miR-874-3p, hsa-miR-5695, hsa-miR-5589-5p, hsa-miR-4804-3p, hsa-miR-1827, hsa-miR-25-5p, hsa-miR-4706, hsa-miR-4290, hsa-miR-4745-5p, hsa-miR-203a-3p, hsa-miR-6880-5p, hsa-miR-3689b-3p, hsa-miR-3929, hsa-miR-514b-3p, hsa-miR-454-3p, hsa-let-7g-5p, hsa-miR-4466, hsa-miR-7110-3p, hsa-miR-3194-5p, hsa-miR-26a-5p, hsa-miR-3153, hsa-miR-5000-5p, hsa-miR-4659a-3p,
hsa-miR-485-5p, hsa-miR-4707-3p, hsa-miR-17-3p, hsa-miR-3664-3p, hsa-miR-4295, hsa-miR-382-3p, hsa-miR-33b-3p, hsa-miR-373-5p, hsa-miR-605-3p, hsa-miR-6771-5p, hsa-miR-484, hsa-miR-16-5p, hsa-miR-6848-3p, hsa-miR-4529-3p, hsa-miR-1306-5p, hsa-miR-448, hsa-miR-4284, hsa-miR-4804-5p, hsa-miR-556-5p, hsa-miR-19a-3p, hsa-miR-6512-3p, hsa-miR-596, hsa-miR-3666, hsa-miR-9500, hsa-miR-6891-5p,
hsa-miR-486-5p, hsa-miR-6823-5p, hsa-miR-6758-3p, hsa-miR-1304-3p, hsa-miR-8485, hsa-miR-548aq-3p, hsa-miR-6781-3p, hsa-let-7b-5p, hsa-miR-6779-5p, hsa-miR-600, hsa-miR-4722-3p, hsa-miR-6780a-3p, hsa-miR-6821-3p, hsa-miR-6756-3p, hsa-miR-4652-3p, hsa-miR-1247-5p, hsa-miR-6747-3p, hsa-miR-532-3p, hsa-miR-558, hsa-miR-548aj-3p, hsa-miR-3074-5p, hsa-miR-498-5p, hsa-miR-548j-3p, hsa-miR-6086, hsa-miR-186-3p,
hsa-miR-4728-5p, hsa-miR-4481, hsa-miR-548d-3p, hsa-miR-4301, hsa-miR-1297, hsa-miR-4666a-5p, hsa-miR-510-5p, hsa-miR-3157-3p, hsa-miR-4433a-3p, hsa-miR-514a-3p, hsa-miR-4649-5p, hsa-miR-512-3p, hsa-miR-188-3p, hsa-miR-548ah-3p, hsa-miR-640, hsa-miR-6780a-5p, hsa-miR-744-5p, hsa-miR-6516-5p, hsa-miR-3160-3p, hsa-miR-411-5p, hsa-miR-7850-5p, hsa-miR-153-3p, hsa-miR-588, hsa-miR-130a-5p, hsa-miR-6746-5p,
hsa-miR-3186-5p, hsa-miR-4428, hsa-miR-4500, hsa-let-7i-5p, hsa-miR-7160-5p, hsa-miR-1295b-5p, hsa-miR-513a-3p, hsa-miR-3689c, hsa-miR-1269a, hsa-miR-323a-3p, hsa-miR-30a-5p, hsa-miR-3617-5p, hsa-miR-5186, hsa-miR-766-3p, hsa-miR-6757-3p, hsa-miR-302c-3p, hsa-miR-4722-5p, hsa-miR-5196-5p, hsa-miR-4435, hsa-miR-29a-5p, hsa-miR-3167, hsa-miR-502-5p, hsa-miR-1249-5p, hsa-miR-3130-3p, hsa-miR-489-3p,
hsa-miR-6799-5p, hsa-miR-940, hsa-miR-526b-3p, hsa-miR-3680-3p, hsa-miR-107, hsa-miR-6504-3p, hsa-miR-6792-3p, hsa-miR-6804-3p, hsa-miR-4743-3p, hsa-miR-4762-3p, hsa-miR-6791-5p, hsa-miR-5090, hsa-miR-2117, hsa-miR-3140-5p, hsa-miR-548x-3p, hsa-miR-373-3p, hsa-miR-1238-5p, hsa-miR-221-3p, hsa-miR-125a-3p, hsa-miR-6818-3p, hsa-miR-624-3p, hsa-miR-3121-5p, hsa-miR-375-3p, hsa-miR-6134, hsa-miR-5693,
hsa-miR-335-5p, hsa-miR-548bb-3p, hsa-miR-6073, hsa-miR-4663, hsa-miR-3920, hsa-miR-584-3p, hsa-miR-34b-3p, hsa-miR-520c-3p, hsa-miR-4757-5p, hsa-miR-3611, hsa-miR-1290, hsa-miR-4484, hsa-miR-3665, hsa-miR-100-5p, hsa-miR-148a-3p, hsa-miR-3909, hsa-miR-24-3p, hsa-miR-4695-5p, hsa-miR-1228-3p, hsa-let-7f-5p, hsa-miR-7152-5p, hsa-miR-302b-3p, hsa-miR-3192-3p, hsa-miR-328-3p, hsa-miR-6126,
hsa-miR-5089-5p, hsa-miR-551b-5p, hsa-miR-4251, hsa-miR-548m, hsa-miR-6881-3p
